Organism: Mus musculus
Source: miEAA, miRTarBase mature

microRNAs (1):
mmu-miR-340-5p

microRNA set: Tax1bp1
